Organism: Homo sapiens
Source: Harmonizome dataset HMDB Metabolites of Enzymes
Set type: metabolite
Association: protein-metabolite associations by manual literature curation
Measurement: association by literature curation

Genes (34):
- MOGAT1 (monoacylglycerol O-acyltransferase 1)
- MGLL (monoglyceride lipase)
- APOA4 (apolipoprotein A4)
- LPL (lipoprotein lipase)
- DGAT2 (diacylglycerol O-acyltransferase 2)
- APOE (apolipoprotein E)
- APOA5 (apolipoprotein A5)
- CETP (cholesteryl ester transfer protein)
- P4HB (prolyl 4-hydroxylase subunit beta)
- MTTP (microsomal triglyceride transfer protein)
- CEL (carboxyl ester lipase)
- CPT2 (carnitine palmitoyltransferase 2)
- APOB (apolipoprotein B)
- PNPLA4 (patatin like domain 4, phospholipase and triacylglycerol lipase)
- LIPE (lipase E, hormone sensitive type)
- CPT1A (carnitine palmitoyltransferase 1A)
- LIPF (lipase F, gastric type)
- DGAT1 (diacylglycerol O-acyltransferase 1)
- LIPG (lipase G, endothelial type)
- CD36 (CD36 molecule (CD36 blood group))
- PNLIPRP2 (pancreatic lipase related protein 2 (gene/pseudogene))
- APOA1 (apolipoprotein A1)
- APOC3 (apolipoprotein C3)
- PLB1 (phospholipase B1)
- PNPLA3 (patatin like domain 3, 1-acylglycerol-3-phosphate O-acyltransferase)
- MOGAT2 (monoacylglycerol O-acyltransferase 2)
- LIPA (lipase A, lysosomal acid type)
- CES1 (carboxylesterase 1)
- PNLIPRP1 (pancreatic lipase related protein 1)
- LIPC (lipase C, hepatic type)
- SLC27A1 (solute carrier family 27 member 1)
- MOGAT3 (monoacylglycerol O-acyltransferase 3)
- PNLIP (pancreatic lipase)
- CPT1B (carnitine palmitoyltransferase 1B)

Gene list: TG(24:1(15Z)/16:0/o-18:0)
Link: http://www.hmdb.ca/metabolites/HMDB51964
